# histone methyltransferase complex (GO:0035097)

Organism: Caenorhabditis elegans
Source: WormEnrichr library GO Cellular Component GeneRIF
Set type: genes linked to the term through PubMed papers that mention both

Genes (17):
set-1 hpl-1 jmjd-3.1 dot-1.1 ash-2 lin-35 met-2 met-1 set-2 zfp-1 mes-2 flp-4 utx-1 prmt-5 lin-61 dpy-30 dpy-21
